# CEBPE (CCAAT enhancer binding protein epsilon)

Organism: Homo sapiens
Source: ChEA3 tissue library, prostate
Content: genes co-expressed with the factor in samples of this tissue

Co-expressed genes (300):
EPX, MPO, PRSS57, ELANE, AHSP, PRTN3, SOST, CTSG, MMP8, MS4A3, CLC, HBD, AZU1, PRG2, PRG3, DIPK1C, IFITM5, CHAD, HBM, PHEX, HBA2, SP7, ALAS2, HBA1, IGHV3-53,
IGHV3-43, BPI, RNASE3, IGLV5-37, NEUROD6, OMD, DMP1, COL11A2, IGHV6-1, WIF1, IGHV3-71, IGHV1-69-2, PGLYRP1, DOK5, IRX6, PHOSPHO1, CLEC11A, IGHV1-58, GDF10, COX6A2, IGHV3-54, IGLV4-60, IGKV3-15, RNASE2, IGHV1-2,
IGKV2D-24, PRSS35, CDH15, KRTAP22-1, IGHV1-67, IGHV3-21, MEPE, IGHV1-46, IGLL1, KLF1, LRP4, HSPB2, IGHV1OR15-4, RP11-361C13.1, IGKV2D-40, TMEM119, RP11-1166P10.8, IGHV4-61, AC099799.1, RFC5P1, IGLJ3, IGHJ3, ENPP2, IGLVIV-65, IGKV3-7,
CH17-212P11.5, RP11-294C11.5, HEMGN, GRP, IGHJ2, IGHV3-7, CFTRP2, PDGFD, IGHV1OR15-9, IGLV1-36, IGHV3-33, CCN4, CXCL12, IGHV3-19, RP11-151M7.1, IGKJ3, IGLV3-29, IGHV1-45, CYCSP53, WI2-88277B6.1, CST7, RBM22P12, RP4-801G22.2, APOE, CYGB,
LSP1, ENPEP, SLC8A3, HBB, RP5-1168A5.1, IGHV1-69, CIMIP2B, IGHV3-20, AGTR2, IGHJ5, ADAMTS10, CH17-212P11.4, EXOGP1, IGKV2-28, SLC4A1, AC008984.6, SCN4A, FOXS1, RP11-415H23.4, IGHV2-5, TSPAN11, IGKV3-11, CEACAM8, FAM20A, FCN1,
IGKV4-1, COPZ2, C1QTNF1, ELOBP3, CD4, IGHV3-63, IGKV2-4, TMEM114, PGF, NCAM1, IGHV2-26, IGLV4-69, IGKV3-20, PTPRD, IGHV1-18, ENPP1, CA1, DEFA1B, WNT2, ITGB3, MYL4, ACP5, NFE2, CEACAM4, SRPX,
RP11-616M22.9, IGLV3-1, IGHG4, IGLV3-25, DEFA3, DLX5, IGLV2-14, PGAM1P13, IGLV2-5, RP11-812E19.9, GATA1, CD5L, HLA-DQA2, LYZ, IBSP, IGHV4-34, IGHV3-30, IGKJ4, HSPB2-C11orf52, MEGF10, IGHV2-70, NAPSB, SCARA3, IGHV4-55, OR1D5,
RP11-686D22.2, PTPRZ1, VCAM1, SYT12, SERPINF1, SEPTIN4, CH17-60O17.5, IGHV3-11, IGHV1OR15-2, IGKV1-5, LTK, IGHV3-6, TMEM204, AC018755.18, GMFG, IGHV3-15, OR4K14, SATB2, LGR6, CYCSP30, MMP9, SOX18, ITGB2, IGHV7-27, APLNR,
SEMA6D, WNT1, IGHA1, AC144838.2, PCDH20, IGHV4-4, IGHM, TRAV8-1, RP11-267M23.5, HEY2, IGHV3-23, SLC17A1, SOX3, RP11-16F15.4, RP11-989E6.1, IGHV3-41, ARHGEF6, IGHV3-74, RP4-590F24.1, GAPDHP17, DLX3, TERF1P2, RPL39P34, IGKV1-33, MLECP1,
TMTC1, PCOLCE, EPB42, AC233755.2, DNTT, PRM3, Z98941.1, GGT5, LMO2, USP17L5, IGKV2-26, FCGRT, PIP5K1P2, CFD, IGLV3-19, IGLV3-10, IGHV3-13, GLDN, RP11-404E12.1, SVEP1, TRAV25, IGHV4-31, IGLV1-44, ELOCP5, PRELID3BP6,
LCN9, MDFIC, RP1-241P17.7, SQSTM1P1, LPL, IGLV3-27, ADAP1, ITGAM, RP11-813N20.2, OLFML2A, COLEC12, IGKV3OR2-268, IGKV1D-39, IGHV3-66, IGKV1OR22-5, RP11-329N22.2, IGHV1OR15-1, RP11-294C11.4, IGHA2, MC4R, HLA-DRB3, MMRN2, CD36, IGLJ1, LRRC15,
DEFA4, LUM, GLT8D2, AC079325.6, IGLV9-49, NKG7, IGHV3-72, FRG2FP, FUT7, IGKV1-39, DLX6, CH17-262H11.1, IGKV6D-41, IGLV10-54, GPC4, CD200, CELA1, KCTD12, C1QTNF5, AC073135.3, RUNX2, MTCO3P20, TRAV35, FXYD1, SPP1
